Organism: Homo sapiens
Source: Harmonizome dataset HPO Gene-Disease Associations
Set type: phenotype
Association: gene-phenotype associations by mapping disease genes to disease phenotypes
Measurement: association by data aggregation

Genes (46):
- KRAS (KRas proto-oncogene, GTPase)
- PTEN (phosphatase and tensin homolog)
- PTH1R (parathyroid hormone 1 receptor)
- PRKAR1A (protein kinase cAMP-dependent type I regulatory subunit alpha)
- STK11 (serine/threonine kinase 11)
- WRN (WRN RecQ like helicase)
- CDH1 (cadherin 1)
- PRKN (parkin RBR E3 ubiquitin protein ligase)
- MSH2 (mutS homolog 2)
- IDH1 (isocitrate dehydrogenase (NADP(+)) 1)
- PTCH2 (patched 2)
- MLH1 (mutL homolog 1)
- WNT10A (Wnt family member 10A)
- FGFR2 (fibroblast growth factor receptor 2)
- BUB1B (BUB1 mitotic checkpoint serine/threonine kinase B)
- PIK3CA (phosphatidylinositol-4,5-bisphosphate 3-kinase catalytic subunit alpha)
- KLLN (killin, p53 regulated DNA replication inhibitor)
- MAP3K1 (mitogen-activated protein kinase kinase kinase 1)
- BUB1 (BUB1 mitotic checkpoint serine/threonine kinase)
- MLH3 (mutL homolog 3)
- EWSR1 (EWS RNA binding protein 1)
- BRCA1 (BRCA1 DNA repair associated)
- GATA4 (GATA binding protein 4)
- SDHC (succinate dehydrogenase complex subunit C)
- EPCAM (epithelial cell adhesion molecule)
- NR0B1 (nuclear receptor subfamily 0 group B member 1)
- CEP57 (centrosomal protein 57)
- PTCH1 (patched 1)
- LRRFIP2 (LRR binding FLII interacting protein 2)
- VAMP7 (vesicle associated membrane protein 7)
- SRY (sex determining region Y)
- SDHD (succinate dehydrogenase complex subunit D)
- BUB3 (BUB3 mitotic checkpoint protein)
- CTNNB1 (catenin beta 1)
- SUFU (SUFU negative regulator of hedgehog signaling)
- MSH6 (mutS homolog 6)
- WWOX (WW domain containing oxidoreductase)
- AKT1 (AKT serine/threonine kinase 1)
- IDH2 (isocitrate dehydrogenase (NADP(+)) 2)
- PMS1 (PMS1 homolog 1, mismatch repair system component)
- PMS2 (PMS1 homolog 2, mismatch repair system component)
- BMPR1A (bone morphogenetic protein receptor type 1A)
- SDHB (succinate dehydrogenase complex iron sulfur subunit B)
- NR5A1 (nuclear receptor subfamily 5 group A member 1)
- WT1 (WT1 transcription factor)
- TGFBR2 (transforming growth factor beta receptor 2)

Gene list: ovarian neoplasm
A female reproductive organ cancer that is located_in the ovary. (Human Disease Ontology, DOID_2394)
Link: http://compbio.charite.de/hpoweb/showterm?id=HP:0100615
